GO term: histone H4K20 trimethyltransferase activity
Species: Homo sapiens
Database: Gene Ontology annotations
Description: Catalysis of the reaction: L-lysyl(20)-[histone H4] + 3 S-adenosyl-L-methionine = 3 H+ + N(6),N(6),N(6)-trimethyl-L-lysyl(20)-[histone H4] + 3 S-adenosyl-L-homocysteine. This reaction is the addition of three methyl groups to the lysine residue at position 20 of the histone H4 protein, producing histone H4K20me3.
Identifier: GO:0140943
Synonyms: histone H4K20 trimethylase activity; histone H4K20 trimethylation; histone lysine N-trimethyltransferase activity (H4-K20 specific)
Parent terms: is a histone H4K20 methyltransferase activity
Aspect: molecular function
Evidence codes: IDA direct assay; IEA electronic annotation; ISS sequence or structural similarity

Genes annotated directly (1):
- SMYD5 (SMYD family member 5): enables, IEA; ISS

Shown not to apply (1):
- TTLL12 (tubulin tyrosine ligase like 12): enables, IDA PMID:23251473
